GO term: hydroxymethylglutaryl-CoA hydrolase activity
Species: Canis lupus familiaris
Database: Gene Ontology annotations
Description: Catalysis of the reaction: (S)-3-hydroxy-3-methylglutaryl-CoA + H2O = 3-hydroxy-3-methylglutarate + CoA + H+.
Identifier: GO:0047994
Parent terms: is a acyl-CoA hydrolase activity
Aspect: molecular function
Evidence codes: IEA electronic annotation

Genes annotated directly (1):
- ACOT8 (acyl-CoA thioesterase 8): enables, IEA
